GO term: pre-mRNA binding
Species: Arabidopsis thaliana
Database: Gene Ontology annotations
Description: Binding to a pre-messenger RNA (pre-mRNA), an intermediate molecule between DNA and protein that may contain introns and, at least in part, encodes one or more proteins. Introns are removed from pre-mRNA to form a mRNA molecule.
Identifier: GO:0036002
Parent terms: is a RNA binding
Child terms with annotated genes: pre-mRNA 5'-splice site binding (5); pre-mRNA 3'-splice site binding (9); pre-mRNA branch point binding (5); pre-mRNA intronic binding (2)
Aspect: molecular function
Evidence codes: IBA biological aspect of ancestor; IPI physical interaction

Genes annotated directly (5):
- EMB2794 (Tetratricopeptide repeat (TPR)-like superfamily protein): enables, IPI with AGI_LocusCode:ATMG00285 PMID:32163154
- MAC5C (CCCH-type zinc fingerfamily protein with RNA-binding domain-containing protein): enables, IBA
- SKIP (chromatin protein family): enables, IPI with SEF PMID:28893254
- MAC5A (CCCH-type zinc fingerfamily protein with RNA-binding domain-containing protein): enables, IBA
- MAC5B (CCCH-type zinc fingerfamily protein with RNA-binding domain-containing protein): enables, IBA

Further genes annotated to more specific terms (21):
AT1G09230, AT1G10320, AT1G60900, AT2G04435, AT2G33435, AT3G45950, AT4G03120, AT4G07135, AT5G09065, AT5G40490, ATU2AF35A, ATU2AF65A, PRP39, PRP39-2, SMP1, SMP2, U2.17, U2.4, U2.6, U2AF35B, U6acat
